COL11A2 (Homo sapiens): relations recorded in curated interaction databases

COL11A2 interacts with ANXA7 (IntAct/BioGRID) [PMID 21900206]; DDR2 (IntAct) [PMID 17703188]; LTK (IntAct/BioGRID) [PMID 35384245]; PIN1 (IntAct/BioGRID) [PMID 21900206]; PTPN11 (IntAct) [PMID 35384245]; RIGI (BioGRID) [PMID 32513696]; RPL9 (IntAct/BioGRID) [PMID 30021884]; RPL9P7 (IntAct/BioGRID) [PMID 30021884]; RPL9P8 (IntAct/BioGRID) [PMID 30021884]; TK1 (IntAct/BioGRID) [PMID 21900206]; WDR20 (IntAct/BioGRID) [PMID 19615732].
COL11A2 is in a complex with COL11A1 (IntAct) [PMID 1916105, 14681455, 17876790]; COL2A1 (IntAct) [PMID 1916105, 14681455, 17876790].